Helicobacter pylori B128: curated Gene Ontology annotations
Source: UniProt-GOA
Evidence codes: IDA direct assay; IMP mutant phenotype; IPI physical interaction

protein homotetramerization (biological process, GO:0051289)
- rnj (Ribonuclease J): involved in, IDA PMID:38057323

regulation of cell growth (biological process, GO:0001558)
- rnj: involved in, IMP PMID:38057323

cytoplasm (cellular component, GO:0005737)
- rnj: located in, IDA PMID:23093592

5'-3' RNA exonuclease activity (molecular function, GO:0004534)
- rnj: enables, IDA PMID:23093592; enables, IDA PMID:38057323

RNA endonuclease activity (molecular function, GO:0004521)
- rnj: enables, IDA PMID:38057323

identical protein binding (molecular function, GO:0042802)
- rnj: enables, IDA PMID:38057323

protein binding (molecular function, GO:0005515)
- rnj: enables, IPI with UniProtKB:B9XXL6 PMID:23093592
- rhpA (DEAD-box ATP-dependent RNA helicase RhpA): enables, IPI with UniProtKB:B9XZG7 PMID:23093592

protein homodimerization activity (molecular function, GO:0042803)
- rnj: enables, IDA PMID:38057323
